GO term: regulation of cell fate commitment
Species: Gallus gallus
Database: Gene Ontology annotations
Description: Any process that modulates the frequency, rate or extent of cell fate commitment. Cell fate commitment is the commitment of cells to specific cell fates and their capacity to differentiate into particular kinds of cells. Positional information is established through protein signals that emanate from a localized source within a cell (the initial one-cell zygote) or within a developmental field.
Identifier: GO:0010453
Parent terms: is a regulation of developmental process; is a regulation of cellular process
Regulates: regulates cell fate commitment
Child terms with annotated genes: negative regulation of cell fate commitment (5); positive regulation of cell fate commitment (3); regulation of cell fate specification (1); regulation of T-helper 17 cell lineage commitment (6)
Aspect: biological process
Evidence codes: IEA electronic annotation; ISS sequence or structural similarity

Genes annotated directly (1):
- BMP4 (bone morphogenetic protein 4): involved in, IEA; ISS

Further genes annotated to more specific terms (8):
BRD2, EP300, FZD7, GLIS1, JAK3, LOXL3, OPA1, TBX21
